hypogonadotropic hypogonadism
Danio rerio, Alliance of Genome Resources disease annotations

A hypogonadism characterized by a impaired signalling by gonadotrpin relasing hormone.

Identifier: DOID:0090070
Synonyms: CONGENITAL HYPOGONADOTROPIC HYPOGONADISM; congenital idiopathic hypogonadotropic hypogonadism; hypogonadotropic hypogonadism with or without anosmia; hypogonadotropism; isolated congenital gonadotropin deficiency
Parent terms: is a hypogonadism
Child terms with annotated genes: hypogonadotropic hypogonadism 11 with or without anosmia (2); hypogonadotropic hypogonadism 13 with or without anosmia (1); hypogonadotropic hypogonadism 8 with or without anosmia (2); hypogonadotropic hypogonadism 15 with or without anosmia (2); hypogonadotropic hypogonadism 18 with or without anosmia (1); hypogonadotropic hypogonadism 7 with or without anosmia (8); hypogonadotropic hypogonadism 17 with or without anosmia (1); hypogonadotropic hypogonadism 16 with or without anosmia (2); hypogonadotropic hypogonadism 22 with or without anosmia (1); hypogonadotropic hypogonadism 20 with or without anosmia (1); hypogonadotropic hypogonadism 2 with or without anosmia (2); hypogonadotropic hypogonadism 5 with or without anosmia (1); hypogonadotropic hypogonadism 9 with or without anosmia (2); hypogonadotropic hypogonadism 6 with or without anosmia (2); hypogonadotropic hypogonadism 14 with or without anosmia (1); hypogonadotropic hypogonadism 24 without anosmia (1); hypogonadotropic hypogonadism 10 with or without anosmia (2); hypogonadotropic hypogonadism 19 with or without anosmia (1); hypogonadotropic hypogonadism 23 with or without anosmia (2); hypogonadotropic hypogonadism 21 with or without anosmia (1); Gordon Holmes syndrome (3); Kallmann syndrome (10)
Evidence codes: IEA electronic annotation

Associated genes (6):
- ndnf (neuron-derived neurotrophic factor): implicated via orthology, IEA based on NDNF (Hsa)
- nhlh2 (nescient helix loop helix 2): implicated via orthology, IEA based on NHLH2 (Hsa)
- alk (ALK receptor tyrosine kinase): implicated via orthology, IEA based on Alk (Mmu)
- nr5a1a (nuclear receptor subfamily 5, group A, member 1a): implicated via orthology, IEA based on Nr5a1 (Mmu)
- tcf12 (transcription factor 12): implicated via orthology, IEA based on TCF12 (Hsa)
- nr5a1b (nuclear receptor subfamily 5, group A, member 1b): implicated via orthology, IEA based on Nr5a1 (Mmu)

Further genes annotated to more specific terms (39):
anos1a anos1b chd7 dusp6 fezf1 fgf17 fgf8a fgf8b fgfr1a fgfr1b flrt3 fshb gnrhr1 gnrhr2 gnrhr3 gnrhr4 hs6st1a hs6st1b il17rd kiss1 kiss1ra kiss1rb lhb nsmfa nsmfb
pnpla6 pnpla7b prok2 prokr1b rnf216 sema3aa sema3ab sox10 spry4 tac3a tac3b tacr3a tacr3l wdr11
